ZNF519 (zinc finger protein 519)
Homo sapiens, ChEA3 tissue library, ovary

Content: genes co-expressed with the factor in samples of this tissue

Co-expressed genes (300):
HNRNPA1P54, ASTN2, EPB41L4A, RPAP2, CYB5R4, NOPCHAP1, CCDC125, MIPOL1, BLOC1S6, KIAA1328, SPINK9, RP11-814E24.1, PDE12, MAB21L3, RP5-1000K24.2, ATXN3, KYNU, NECTIN4-AS1, ACTR3BP2, IGHVII-30-43, ADAMTSL3, KPNA5, AL691477.1, ZNF26, GNRHR2,
MYLK3, ASB3, GABRP, KLRD1, FAM241A, AC092933.4, STK33, TMEM45A, AC144838.2, CCDC122, REXO1L1P, TOGARAM2, AC007347.1, ARMC10, MTND6P14, SLC35E3, SLC4A1APP2, RNF115, CFAP53P1, MORC4, HLA-DQA1, ABCC9, PCDHA4, MTCYBP15, SKINT1L,
RP11-59E19.3, FSIP2, AL596220.1, PCSK5, OPHN1, NUPR1, MTND2P20, NEGR1, TBC1D8B, INTU, HELB, DNAAF4, AC018717.2, CCNT2P1, MTND2P33, MTND2P7, FCRL5, AC007326.1, MTCO1P49, CTA-369K23.1, TCAF2, CDKL5, CLN5, CYB5R5, FAM228B,
CCT6B, AC004824.1, AC004824.2, CT476828.21, CT476828.5, AC131263.1, AC073657.1, MTND2P22, CHP2, SAG, MPTX1, ODF2L, MTND2P15, RP11-335L23.2, SOD2, L2HGDH, NEFMP1, WDPCP, TRIM72, SULT1B1, ZNF506, C12orf76, FMO10P, MTND5P17, RP11-362I1.2,
ADAMTS4, KIAA2012, FRK, AC090154.1, RP11-68D16.2, RP11-234B24.5, ZC3H11D, FAM221A, MPLKIP, RTKN2, PPP1R26P3, RP11-740C1.2, SSTR2, DPPA4, MTND6P20, MTND6P15, MROH7, AL354828.2, SRARP, MTCO3P39, YIPF4, CFAP69, TIGD1, HHLA2, ACADSB,
OR5AP1P, RP11-432M8.15, TMEM192, MTND6P2, MROH4P, FLJ42102, MTCO1P47, MTCYBP12, PABPC1P12, CTB-159G17.3, REG1CP, IFT81, MTND1P30, MTATP6P14, AC093826.1, SGO1P2, MTND2P4, ATP9B, GLYCAM1, IGHVII-20-3, AC073072.6, KCNK6, PKD1L2, MPV17L, IGHVIII-13-1,
RP11-124L9.2, AGO3, CT476828.20, ATP10B, CBX1P5, KCNE4, RP11-189G24.2, TMEM212, MTND2P19, RP11-1217F2.18, MTATP6P23, KCNB1, ZNF382, ADAM32, OR8L1P, AL132640.1, MTND6P25, RP11-417J1.3, TACC2, ZNF965P, ORC4, MTCYBP20, AC010967.1, AL353898.1, SLC35D4,
MTND6P10, RP11-1E11.2, SERTAD4BP, ZSCAN30, MTND6P16, MTND5P24, MTND5P23, MTND2P18, AC130464.1, MTND1P31, SLC20A1P1, HSCB, TRMT9B, HHLA1, RP11-361M4.1, MTO1, AC006326.3, DNAL1, NEDD4, EIF4BP4, ZNF445, CTD-2008O4.1, CYCSP53, RP11-1217F2.17, POU2AF1,
CYP11B1, OR4C49P, ZNF585B, ICA1L, NPM1P40, COL11A2P1, CYSLTR1, EIF2AP4, VN1R17P, RASEF, DUX4L19, BORCS8, RP11-25D10.2, RP11-157E21.2, OR10C1, RP11-605F14.2, MTND2P13, MTND4P18, AC105443.2, ZBTB25, DUX4L17, MTCO2P6, MTND5P29, TMEM266, MARK2P11,
ZNF583, CCDC169, APOL4, GSX1, RP11-583F24.7, TARM1, AC073333.1, MRE11P1, AC009060.1, RP11-307A17.2, PIPSL, PPIP5K2, KB-1582A10.2, PABPC1P6, SLC66A2P1, LRRK1, LL22NC03-123E1.5, RP11-790J24.2, MTCO2P33, METTL2B, MTRFR, PHB1P17, PRR13P7, AC004953.1, TAF8,
USP33, PPP1R26P2, ZNF66, TXNDC15, SLC38A6, SLC7A14, C4orf36, AC073464.6, BTBD19, AC009091.1, TCF23, SFT2D2, WBP1LP6, LRRC57, REXO1L8P, ZBTB8A, MED6P1, SPATA31E2P, FMO11P, RP11-747I9.1, TMEM52B, OR51P1P, OPA3, RPL5P21, CTD-3051L14.13,
RP11-953B20.2, AC062016.2, SEC63P2, MTND5P18, RP11-377H23.1, MTND4P1, RP11-1277H1.3, MTND5P30, RP11-111M22.2, OLA1P3, SLC25A16, SMAD2, RP11-173M1.3, ASB10, ELL2P2, RP11-408E1.1, CTD-2267G17.2, SEPTIN7P2, AC008072.1, HNF4GP1, CTD-2557P19.4, MARK2P10, OR5W1P, RP11-68E19.1, CACNA1A
